Disease: hereditary spastic paraplegia 73
Species: Homo sapiens
Database: Rat Genome Database disease ontology annotations
Description: A hereditary spastic paraplegia that has material basis in mutation in the CPT1C gene on chromosome 19q13.
Identifier: DOID:0110818
Synonyms: autosomal dominant spastic paraplegia 73; autosomal dominant spastic paraplegia type 73; SPG73
Parent terms: is a autosomal dominant disease; is a hereditary spastic paraplegia
Evidence codes: IAGP association of genotype and phenotype

Genes annotated directly (1):
- CPT1C (carnitine palmitoyltransferase 1C): IAGP from ClinVar; IAGP from OMIM; IAGP from ClinVar PMID:16199547; 4 more
